oligopeptide transport
Xenopus laevis, Gene Ontology annotations

The directed movement of oligopeptides into, out of or within a cell, or between cells, by means of some agent such as a transporter or pore. Oligopeptides are molecules that contain a small number (2 to 20) of amino-acid residues connected by peptide linkages.

Identifier: GO:0006857
Parent terms: is a peptide transport; is a nitrogen compound transport
Child terms with annotated genes: oligopeptide transmembrane transport (3); dipeptide transport (3)
Aspect: biological process
Evidence codes: IEA electronic annotation

Genes annotated directly: acts upstream of or within, IEA (4):
- slc15a4.S (solute carrier family 15 member 4 S homeolog)
- slc15a2.S (solute carrier family 15 member 2 S homeolog)
- slc15a4.L (solute carrier family 15 member 4 L homeolog)
- slc15a2.L (solute carrier family 15 member 2 L homeolog)
